# AADN04014574.1

Organism: Gallus gallus
Source: miEAA, miRBase Chromosomes mature

microRNAs (2):
gga-miR-12290-3p, gga-miR-12290-5p
